GO term: positive regulation of epidermal cell differentiation
Species: Bos taurus
Database: Gene Ontology annotations
Description: Any process that activates or increases the frequency, rate or extent of epidermal cell differentiation.
Identifier: GO:0045606
Synonyms: up regulation of epidermal cell differentiation; up-regulation of epidermal cell differentiation; upregulation of epidermal cell differentiation
Parent terms: is a positive regulation of epithelial cell differentiation; is a regulation of epidermal cell differentiation; is a positive regulation of epidermis development
Regulates: positively regulates epidermal cell differentiation
Child terms with annotated genes: positive regulation of keratinocyte differentiation (18)
Aspect: biological process
Evidence codes: IEA electronic annotation; ISS sequence or structural similarity

Genes annotated directly (4):
- SFN (stratifin): involved in, ISS; IEA
- DSG1 (desmoglein 1): involved in, IEA; ISS
- KDF1 (keratinocyte differentiation factor 1): involved in, IEA
- BMP4 (bone morphogenetic protein 4): involved in, IEA; ISS

Further genes annotated to more specific terms (16):
FOXC1, ZBED2, TRIM16, PKP1, MED1, NME2, PRKCH, ALOX15B, A0AAA9TQE8, ETV4, MACROH2A1, DSP, KRT14, CYP27B1, NCOA3, COPS3
